microRNA set: FGFR3b ligand binding and activation
Species: Homo sapiens
Database: miEAA, miRPathDB Reactome mature

microRNAs (1):
hsa-miR-433-3p
